Organism: Homo sapiens
Source: Harmonizome dataset GeneRIF Biological Term Annotations
Set type: biological term
Association: gene-biological term associations from literature-supported statements describing functions of genes
Measurement: association by literature curation

Genes (85):
ACE, ADAMTS13, ALDOB, AMH, ANO1, ATP7A, BCL2, BRCA1, BRCA2, CD274, CD34, CHGA, CRP, CSF1, CST3, CTAG1B, CTNNB1, DDC, DGCR6, DGCR6L, DPP4, E2F1, EGFR, ELAVL1, ENG,
ERBB2, ERCC1, FAP, FRZB, GLA, GOLM1, GPC3, HAMP, HFE, HIF1A, HLA-B, HMGA2, IL1B, IL3RA, IL6, ITGAE, ITGB2, KDR, KLK3, KPNB1, MAGEC1, MET, MIR34A, MKI67, MMP2,
MMP9, MUC16, MYBL2, MYH9, NAPSA, NFKB1, NPM1, NPSR1, PAX5, PCA3, PPOX, PRAME, PRKN, PROK1, PTGS2, RAC3, RASSF1, S100B, SLC22A2, SLC22A3, SLC2A1, SMYD2, SOX9, SPP1, TF,
TFAP2B, TFRC, TGFB1, THBD, TIMP2, TLR9, TNF, TP53, TRIB3, VEGFA

Gene list: usefulness
